Gene set: 15741219-Table3
Species: Homo sapiens
Database: Harmonizome dataset GeneSigDB Published Gene Signatures
Study: PMID:15741219
Link: http://genesigdb.org/genesigdb/signaturedetail.jsp?signatureId=15741219-Table3
Set type: PubMedID
Association: gene-PubMedID associations by PubMedID of publication reporting gene signature
Measurement: association by data aggregation

Genes (33):
ABL1 AIFM1 APAF1 ATM ATR BAX BCL2 BCL2L1 BRCA1 CDKN1A CDKN2A CHEK1 CIDEB FANCG GADD45A GTSE1 HUS1 MLH1 MYC NBN PCBP4 PCNA PPP1R15A RAD1 RAD17
RAD21 RAD9A RB1 RBBP8 SESN1 SMC1A TMEM158 TP53
